Pathway: Assembly of collagen fibrils and other multimeric structures
Species: Rattus norvegicus
Database: Reactome, Enrichment Map gene sets
Identifier: 10185977
Note: members projected from human orthologs

Genes (39):
- Col4a2 (collagen type IV alpha 2 chain)
- Mmp13 (matrix metallopeptidase 13)
- Loxl1 (lysyl oxidase-like 1)
- Ctsb (cathepsin B)
- Col4a1 (collagen type IV alpha 1 chain)
- Col18a1 (collagen type XVIII alpha 1 chain)
- Ctss (cathepsin S)
- Tll2 (tolloid-like 2)
- Bmp1 (bone morphogenetic protein 1)
- Col11a1 (collagen type XI alpha 1 chain)
- Mmp7 (matrix metallopeptidase 7)
- Col1a2 (collagen type I alpha 2 chain)
- Mmp9 (matrix metallopeptidase 9)
- Col7a1 (collagen type VII alpha 1 chain)
- Ctsl (cathepsin L)
- Loxl2 (lysyl oxidase-like 2)
- Mmp3 (matrix metallopeptidase 3)
- Col5a1 (collagen type V alpha 1 chain)
- Col5a2 (collagen type V alpha 2 chain)
- Col5a3 (collagen type V alpha 3 chain)
- Col3a1 (collagen type III alpha 1 chain)
- Loxl4 (lysyl oxidase-like 4)
- Pcolce (procollagen C-endopeptidase enhancer)
- Col10a1 (collagen type X alpha 1 chain)
- Col1a1 (collagen type I alpha 1 chain)
- Col8a2 (collagen type VIII alpha 2 chain)
- Loxl3 (lysyl oxidase-like 3)
- Pxdn (peroxidasin)
- Tll1 (tolloid-like 1)
- Col15a1 (collagen type XV alpha 1 chain)
- Cts7l2 (cathepsin 7 like 2)
- Col11a2 (collagen type XI alpha 2 chain)
- Col2a1 (collagen type II alpha 1 chain)
- Lox (lysyl oxidase)
- Col4a4 (collagen type IV alpha 4 chain)
- Col4a5 (collagen type IV alpha 5 chain)
- Mmp20 (matrix metallopeptidase 20)
- Col8a1 (collagen type VIII alpha 1 chain)
- Col4a3 (collagen type IV alpha 3 chain)
